GO term: axon
Species: Sus scrofa
Database: Gene Ontology annotations
Description: The long process of a neuron that conducts nerve impulses, usually away from the cell body to the terminals and varicosities, which are sites of storage and release of neurotransmitter.
Identifier: GO:0030424
Parent terms: is a neuron projection
Child terms with annotated genes: axon hillock (3); C-fiber (2); cerebellar mossy fiber (3); climbing fiber (2); main axon (27); axonal spine (1); hippocampal mossy fiber (3); distal axon (118); axon cytoplasm (39); parallel fiber (1)
Aspect: cellular component
Evidence codes: IBA biological aspect of ancestor; IEA electronic annotation; ISS sequence or structural similarity

Genes annotated directly (10):
- APP (amyloid beta precursor protein): located in, ISS
- BORCS5 (BLOC-1 related complex subunit 5): is active in, IEA
- CCK (cholecystokinin): located in, IEA; ISS PMID:15152034
- GDPD5 (glycerophosphodiester phosphodiesterase domain containing 5): part of, IEA
- KCNB1 (potassium voltage-gated channel subfamily B member 1): is active in, IBA | located in, IEA; ISS
- MDGA1 (MAM domain containing glycosylphosphatidylinositol anchor 1): is active in, IEA
- NEFL (neurofilament light chain): is active in, IBA | located in, IEA; ISS
- RHOA (ras homolog family member A): located in, ISS
- TGFB2 (transforming growth factor beta 2): located in, ISS
- VIM (vimentin): is active in, IBA | located in, ISS; IEA

Genes annotated directly: located in, IEA (123):
ABR, ACADM, ADAM10, ADGRL3, ALCAM, AQP1, ATAT1, ATG5, ATL1, ATOH7, ATP1A1, AZIN2, BACE1, BAG2, BCAR1, BCR, BIN1, CADM1, CADM2, CALB1, CD2AP, CDH2, CFL1, CLCN2, CNR1,
CNTN2, CORO1A, CPT1C, CTNNA2, CYP17A1, DAB2IP, DCC, DIP2B, DPYSL2, DSP, DST, DVL1, ELAVL4, EPHA4, EPHB1, EPHB2, EVX1, F1SNX3, FKBP15, FLRT3, FXR1, FZD3, GABRG2, GAD1, GAD2,
GAP43, GARS1, GPER1, GRM3, HDAC6, HTR2A, IGSF9, IGSF9B, IL1RAPL1, INPP5F, IRX3, KCNA1, KCNA6, KCNAB2, KCNK4, KIF13B, KIF21A, KIF21B, KLHL24, L1CAM, LRRK2, LRRTM1, MACO1, MAP3K12, MAPK8IP1,
MAPK8IP3, MAPT, MGLL, MUL1, MYCBP2, MYO1D, MYO6, N4BP3, NAV2, NCS1, NEK3, NF1, NMNAT2, NRN1L, NTNG2, P2RX3, PALLD, PALM, PINK1, PLXND1, PPFIA2, PPT1, PRKAA1, PRKAA2, PRSS12,
PSEN1, PTPRF, PVALB, RIN3, ROBO3, SARM1, SCN1B, SCN2B, SETX, SHTN1, SLC38A1, SLC38A7, SLC6A3, SNCA, SPTBN4, SYAP1, TAOK2, TENM3, TUBB3, UHMK1, WDFY3, WDR47, ZPR1

Genes annotated directly: is active in, IBA (65):
- FEZ2 (fasciculation and elongation protein zeta 2)
- DCTN1 (dynactin subunit 1)
- GSK3A (glycogen synthase kinase 3 alpha)
- CHRNA7 (cholinergic receptor nicotinic alpha 7 subunit)
- NFASC (neurofascin)
- SLC6A2 (solute carrier family 6 member 2)
- PAPLN (papilin, proteoglycan like sulfated glycoprotein)
- CAMK2G (calcium/calmodulin dependent protein kinase II gamma)
- LOC100517427
- NRCAM (neuronal cell adhesion molecule)
- ACTB (actin beta)
- SEMA3A (semaphorin 3A)
- SCN3A (sodium voltage-gated channel alpha subunit 3)
- ACTBL2 (actin beta like 2)
- SYT2 (synaptotagmin 2)
- SCN9A (sodium voltage-gated channel alpha subunit 9)
- DSCAML1 (DS cell adhesion molecule like 1)
- SLC8A3 (solute carrier family 8 member A3)
- CIB1 (calcium and integrin binding 1)
- HCN3 (hyperpolarization activated cyclic nucleotide gated potassium channel 3)
- MAP2 (microtubule associated protein 2)
- SCN2A (sodium voltage-gated channel alpha subunit 2)
- RUFY3 (RUN and FYVE domain containing 3)
- RAB5A (RAB5A, member RAS oncogene family)
- FEZ1 (fasciculation and elongation protein zeta 1)
- SYT4 (synaptotagmin 4)
- NTRK3 (neurotrophic receptor tyrosine kinase 3)
- ACTL8 (actin like 8)
- CNTN1 (contactin 1)
- BOC (BOC cell adhesion associated, oncogene regulated)
- RAP1GAP2 (RAP1 GTPase activating protein 2)
- KIF1C (kinesin family member 1C)
- ACTE1 (actin epsilon 1)
- ROR2 (receptor tyrosine kinase like orphan receptor 2)
- ADGRL1 (adhesion G protein-coupled receptor L1)
- SLC8A2 (solute carrier family 8 member A2)
- SYT8 (synaptotagmin 8)
- RET (ret proto-oncogene)
- CAMK2B (calcium/calmodulin dependent protein kinase II beta)
- HMCN2 (hemicentin 2)
- HCN2 (hyperpolarization activated cyclic nucleotide gated potassium and sodium channel 2)
- ROR1 (receptor tyrosine kinase like orphan receptor 1)
- RAP1GAP (RAP1 GTPase activating protein)
- MYOT (myotilin)
- NEXN (nexilin F-actin binding protein)
- CAMK2D (calcium/calmodulin dependent protein kinase II delta)
- SCN4A (sodium voltage-gated channel alpha subunit 4)
- CNTN5 (contactin 5)
- PTK7 (protein tyrosine kinase 7 (inactive))
- SYT13 (synaptotagmin 13)
- INSRR (insulin receptor related receptor)
- SYT5 (synaptotagmin 5)
- CHL1 (cell adhesion molecule L1 like)
- SLC8A1 (solute carrier family 8 member A1)
- CNTN6 (contactin 6)
- NCAM1 (neural cell adhesion molecule 1)
- COMT (catechol-O-methyltransferase)
- CNTN4 (contactin 4)
- SCN5A (sodium voltage-gated channel alpha subunit 5)
- PRPH (peripherin)
- SLC6A1 (solute carrier family 6 member 1)
- MAP4 (microtubule associated protein 4)
- CNTF (ciliary neurotrophic factor)
- A0A286ZKY5
- MAP6 (microtubule associated protein 6)

Genes annotated directly: is active in, IBA | located in, IEA (24):
BSN, CCSAP, DSCAM, HCN1, HCN4, HTT, KCNA3, KCNA4, NEFH, NEFM, NRP1, NRP2, NTRK1, NTRK2, RAB3A, SCN10A, SCN11A, SCN8A, SPG11, SSNA1, SYT1, TH, TMEM108, VSTM5

Genes annotated directly: located in, IEA; ISS (5):
SPAST OPRM1 JUP LRP2 GHRL

Further genes annotated to more specific terms (129):
AAK1, ABITRAM, ACTG1, ACTR10, ANG, ANK3, AP1S1, AP3B1, AP3D1, AP3S2, ARL8A, ARL8B, ARMCX2, ARMCX3, BLOC1S1, BLOC1S2, BLOC1S3, BLOC1S4, BLOC1S5, C1QL1, CALB2, CBARP, CDK5R1, CDK5R2, CIB3,
CIB4, CNTNAP1, CPLX1, CPLX2, CPLX3, CPLX4, CRTAC1, DAGLA, DBN1, DLG2, DPYSL3, DTNBP1, EPS8, ERMN, EXOC3, EXOC7, EXOC8, FMR1, FRMD7, GPM6A, HAP1, HAPLN2, HIF1A, HSBP1, HSPB1,
IGF2BP1, INPP5J, ITSN1, KCNAB1, KCNC1, KCNC2, KCNC3, KCNC4, KCNQ3, KIF3A, KIF5B, KIF5C, KIFC2, LAMP5, LGI3, LOC100520992, LRIG2, LRRC4B, MAG, MAP1A, MBP, MGARP, MICAL1, MYO9A, NAPA,
NAPB, NAV1, NDRG2, NETO1, NFIB, NGFR, NPFF, NRSN1, NTS, OPHN1, OTX2, PAFAH1B1, PCDHGB1, PRKCG, PRRT2, RAB21, RAC3, RASGRF1, ROBO2, RTN4R, SCGN, SIRT2, SLC18A1, SLC18A2, SLC18A3,
SLC1A1, SLC32A1, SLC4A10, SLC9A6, SLITRK1, SNAPIN, SNCG, SOD1, SPTAN1, SPTBN1, STMN2, SYBU, SYP, TANC1, TENM2, TNN, TPBG, TPX2, TRIM46, TSPOAP1, TUBB4A, TWF2, UNC13A, UNC13C, USP9X,
WHRN, ZC3H14, ZFYVE27, ZNF804A
